Organism: Homo sapiens
Source: Harmonizome dataset Pathway Commons Protein-Protein Interactions
Set type: interacting protein
Association: protein-protein associations from low-throughput or high-throughput protein-protein interaction data
Measurement: association by data aggregation

Genes (116):
ERLIN1, CCDC47, HMGCR, UBXN1, ELOC, SELENOS, WDR11, CUL4A, TCP1, PJA2, SKP1, UBE4B, KLHDC2, TRIM28, UBE2N, VCP, FAF1, TMUB1, CUL4B, FBXW11, KBTBD7, UBE2D3, WDR26, CANX, RLIM,
RPN1, UFD1, HSP90B1, TOM1L1, UBR1, CRMP1, GPI, RNF5, ELOB, UBE2K, AIFM1, UBE3A, RHOT1, ADRA1D, UBE2D1, CFTR, UBR4, RPL5, BIRC2, HAX1, UBE2G2, CSE1L, HERPUD1, CYP3A4, GET4,
MAVS, BTBD2, UBE2G1, CUL1, CD82, DERL2, CYP2E1, CD3D, SRPRB, UBR5, YOD1, AUP1, ATXN3, HSPA4, HTT, STT3A, KLHL22, KPNB1, CUL2, UBE2D2, TIMM50, UBE2D4, UBXN7, UBE2W, ADRB2,
TRIM25, HSPD1, SYVN1, DERL3, DERL1, SOD1, MDC1, RNF126, ATP2A2, ELAVL1, EEF1A1, PDIA2, UBR2, DHFR, DDOST, INSIG2, UBL4A, FAF2, HSPA5, ITPR1, DGAT2, DCAF7, BRWD1, SVIP, HUWE1,
BRWD3, UBC, UBXN4, CUL3, BAG6, INSIG1, LGALS3BP, SNED1, DDB1, KLHL12, NPLOC4, STT3B, RPS27A, SEC61B, ERLIN2, UBE2T

Gene list: AMFR
autocrine motility factor receptor, E3 ubiquitin protein ligase. This locus encodes a glycosylated transmembrane receptor. Its ligand, autocrine motility factor, is a tumor motility-stimulating protein secreted by tumor cells. The encoded receptor is also a member of the E3 ubiquitin ligase family of proteins. It catalyzes ubiquitination and endoplasmic reticulum-associated degradation of specific proteins. [provided by RefSeq, Feb 2012] (NCBI Entrez Gene Database, 267)
Link: http://www.ncbi.nlm.nih.gov/gene/267
